Organism: Mus musculus
Source: Alliance of Genome Resources curated wild-type expression
Aspect: anatomical structure

Genes expressed here (4):
- Capn6 (calpain 6): (TS19, RNA in situ) PMID:10559499
- Stmn2 (stathmin-like 2): (TS23, RNA in situ) PMID:21267068
- Fap (fibroblast activation protein): (TS23, RNA in situ) PMID:21267068
- Muc16 (mucin 16): (TS24, RNA in situ) PMID:18637025

Structure: greater sac visceral mesothelium
Identifier: EMAPA:18414
Parent terms: is a peritoneum visceral mesothelium; part of greater sac mesothelium
